oligodendrocyte cell fate specification
Mus musculus, Gene Ontology annotations

The process in which a cell becomes capable of differentiating autonomously into an oligodendrocyte in an environment that is neutral with respect to the developmental pathway. Upon specification, the cell fate can be reversed.

Identifier: GO:0021778
Parent terms: is a glial cell fate specification; part of oligodendrocyte cell fate commitment
Child terms with annotated genes: spinal cord oligodendrocyte cell fate specification (3)
Aspect: biological process
Evidence codes: IEA electronic annotation; IMP mutant phenotype

Genes annotated directly (3):
- Olig2 (oligodendrocyte transcription factor 2): involved in, IEA
- Pax6 (paired box 6): acts upstream of or within, IMP (occurs in spinal cord; results in specification of oligodendrocyte) PMID:9828088
- Sox6 (SRY (sex determining region Y)-box 6): acts upstream of or within, IMP PMID:17084361

Further genes annotated to more specific terms (2):
Ascl1, Nkx2-2
